regulation of opioid receptor signaling pathway
Mus musculus, Gene Ontology annotations

Any process that modulates the frequency, rate or extent of opioid receptor signaling pathway.

Identifier: GO:2000474
Synonyms: regulation of opioid receptor signalling pathway
Parent terms: is a regulation of G protein-coupled receptor signaling pathway
Regulates: regulates G protein-coupled opioid receptor signaling pathway
Child terms with annotated genes: regulation of adenylate cyclase-inhibiting opioid receptor signaling pathway (1); negative regulation of opioid receptor signaling pathway (1); positive regulation of opioid receptor signaling pathway (2)
Aspect: biological process
Evidence codes: IMP mutant phenotype; ISO sequence orthology; ISS sequence or structural similarity

Genes annotated directly (2):
- Ppp1r9b (protein phosphatase 1, regulatory subunit 9B): involved in, IMP PMID:18439408
- Syp (synaptophysin): involved in, ISS; ISO

Further genes annotated to more specific terms (2):
Arrb2, Itgb3
